decreased hemoglobin content
Mus musculus (genes given as human orthologs), Harmonizome dataset MPO Gene-Phenotype Associations

decrease in the total hemoglobin content in the circulating blood (Mammalian Phenotype Ontology, MP_0002874)

Link: http://www.informatics.jax.org/searches/Phat.cgi?id=MP:0002874
Set type: phenotype
Association: gene-phenotype associations from phenotyping studies of knockout mice
Measurement: association by various assays depending on phenotype

Genes (126):
- SGPL1 (sphingosine-1-phosphate lyase 1)
- MTUS1 (microtubule associated scaffold protein 1)
- PTCH2 (patched 2)
- SPTA1 (spectrin alpha, erythrocytic 1)
- IL10RB (interleukin 10 receptor subunit beta)
- KMT2E (lysine methyltransferase 2E (inactive))
- PKLR (pyruvate kinase L/R)
- KMT2A (lysine methyltransferase 2A)
- MECOM (MDS1 and EVI1 complex locus)
- UMOD (uromodulin)
- SLC4A1 (solute carrier family 4 member 1 (Diego blood group))
- CD47 (CD47 molecule)
- LGMN (legumain)
- TTC7A (tetratricopeptide repeat domain 7A)
- TIPARP (TCDD inducible poly(ADP-ribose) polymerase)
- RIC1 (RIC1 partner of RAB6A GEF complex)
- HK1 (hexokinase 1)
- SPTB (spectrin beta, erythrocytic)
- XBP1 (X-box binding protein 1)
- ZFP36L2 (ZFP36 like 2 zinc finger CCCH-type)
- NFE2 (nuclear factor, erythroid 2)
- SPP1 (secreted phosphoprotein 1)
- SLC11A2 (solute carrier family 11 member 2)
- POLG (DNA polymerase gamma, catalytic subunit)
- COL4A2 (collagen type IV alpha 2 chain)
- SLC7A1 (solute carrier family 7 member 1)
- PEDS1 (plasmanylethanolamine desaturase 1)
- LAMA4 (laminin subunit alpha 4)
- TMEM68 (transmembrane protein 68)
- ELMOD1 (ELMO domain containing 1)
- MED18 (mediator complex subunit 18)
- SLC4A4 (solute carrier family 4 member 4)
- KLF1 (KLF transcription factor 1)
- ZC3H12A (zinc finger CCCH-type containing 12A)
- RHBDF1 (rhomboid 5 homolog 1)
- STEAP3 (STEAP3 metalloreductase)
- HBA1 (hemoglobin subunit alpha 1)
- PIK3C2A (phosphatidylinositol-4-phosphate 3-kinase catalytic subunit type 2 alpha)
- FBXO7 (F-box protein 7)
- SHH (sonic hedgehog signaling molecule)
- PPP1R15B (protein phosphatase 1 regulatory subunit 15B)
- KCNE2 (potassium voltage-gated channel subfamily E regulatory subunit 2)
- MYO1E (myosin IE)
- MPL (MPL proto-oncogene, thrombopoietin receptor)
- HMOX1 (heme oxygenase 1)
- LDHA (lactate dehydrogenase A)
- PRDX1 (peroxiredoxin 1)
- VANGL2 (VANGL planar cell polarity protein 2)
- PRKAB1 (protein kinase AMP-activated non-catalytic subunit beta 1)
- HEPH (hephaestin)
- STARD13 (StAR related lipid transfer domain containing 13)
- NDUFS3 (NADH:ubiquinone oxidoreductase core subunit S3)
- MTRF1 (mitochondrial translation release factor 1)
- ADGRF5 (adhesion G protein-coupled receptor F5)
- ITGB3 (integrin subunit beta 3)
- DBN1 (drebrin 1)
- MIR451A (microRNA 451a)
- IKZF1 (IKAROS family zinc finger 1)
- ERFE (erythroferrone)
- ARCN1 (archain 1 coat protein complex I subunit delta)
- ERCC2 (ERCC excision repair 2, TFIIH core complex helicase subunit)
- IL10 (interleukin 10)
- GAPDH (glyceraldehyde-3-phosphate dehydrogenase)
- SLC38A10 (solute carrier family 38 member 10)
- NPRL3 (NPR3 like, GATOR1 complex subunit)
- ABCC2 (ATP binding cassette subfamily C member 2)
- ANK1 (ankyrin 1)
- KLF3 (KLF transcription factor 3)
- FOXP3 (forkhead box P3)
- RRM2B (ribonucleotide reductase regulatory TP53 inducible subunit M2B)
- NFE2L2 (NFE2 like bZIP transcription factor 2)
- LMO2 (LIM domain only 2)
- CLEC1B (C-type lectin domain family 1 member B)
- SIN3B (SIN3 transcription regulator family member B)
- JMJD6 (jumonji domain containing 6, arginine demethylase and lysine hydroxylase)
- SOD1 (superoxide dismutase 1)
- HOXB4 (homeobox B4)
- PRDX2 (peroxiredoxin 2)
- IREB2 (iron responsive element binding protein 2)
- EXOC6 (exocyst complex component 6)
- MIR144 (microRNA 144)
- KDM4C (lysine demethylase 4C)
- PRKAG1 (protein kinase AMP-activated non-catalytic subunit gamma 1)
- CD59 (CD59 molecule (CD59 blood group))
- GNAS (GNAS complex locus)
- HYAL2 (hyaluronidase 2)
- MPV17 (mitochondrial inner membrane protein MPV17)
- TAL1 (TAL bHLH transcription factor 1, erythroid differentiation factor)
- DKC1 (dyskerin pseudouridine synthase 1)
- MYSM1 (Myb like, SWIRM and MPN domains 1)
- SCARF2 (scavenger receptor class F member 2)
- PDGFB (platelet derived growth factor subunit B)
- SMAP1 (small ArfGAP 1)
- EPB42 (erythrocyte membrane protein band 4.2)
- GNA11 (G protein subunit alpha 11)
- GIMAP1-GIMAP5 (GIMAP1-GIMAP5 readthrough)
- NAGK (N-acetylglucosamine kinase)
- FECH (ferrochelatase)
- OSTM1 (osteoclastogenesis associated transmembrane protein 1)
- ATP4A (ATPase H+/K+ transporting subunit alpha)
- TF (transferrin)
- THRB (thyroid hormone receptor beta)
- COL4A3 (collagen type IV alpha 3 chain)
- KITLG (KIT ligand)
- TNIP1 (TNFAIP3 interacting protein 1)
- RETREG3 (reticulophagy regulator family member 3)
- B4GALT1 (beta-1,4-galactosyltransferase 1)
- ADD2 (adducin 2)
- SLC20A1 (solute carrier family 20 member 1)
- CIAPIN1 (cytokine induced apoptosis inhibitor 1)
- ARID4A (AT-rich interaction domain 4A)
- PICALM (phosphatidylinositol binding clathrin assembly protein)
- PPP1R15A (protein phosphatase 1 regulatory subunit 15A)
- TPI1 (triosephosphate isomerase 1)
- SLC40A1 (solute carrier family 40 member 1)
- COL4A1 (collagen type IV alpha 1 chain)
- RNF10 (ring finger protein 10)
- SNAI2 (snail family transcriptional repressor 2)
- COL4A5 (collagen type IV alpha 5 chain)
- TMPRSS6 (transmembrane serine protease 6)
- VNN1 (vanin 1)
- FGFRL1 (fibroblast growth factor receptor like 1)
- KIT (KIT proto-oncogene, receptor tyrosine kinase)
- SACK1G (scaffolding CK1 anchoring protein G)
- ARHGEF4 (Rho guanine nucleotide exchange factor 4)
- TLR4 (toll like receptor 4)
